abolished protein farnesyltransferase activity
Schizosaccharomyces pombe, PomBase single-locus phenotype annotations

A molecular function phenotype in which protein farnesyltransferase activity is absent.

Identifier: FYPO:0003168
Synonyms: protein farnesyltransferase activity abolished
Parent terms: is a abolished catalytic activity; is a abnormal protein farnesyltransferase activity

Genes whose perturbation gives this phenotype (1):
- cpp1 (protein farnesyltransferase beta subunit Cpp1): cpp1delta (deletion, Enzyme assay data) PMID:10617635
